# SOX9 (SRY-box transcription factor 9)

Organism: Homo sapiens
Source: ChEA3 tissue library, muscle
Content: genes co-expressed with the factor in samples of this tissue

Co-expressed genes (300):
ZNF296, GTF2F1, NXF1, HNRNPCL3, NEUROG2, ALYREF, PNP, KRT19P1, RFPL1, KHDC1L, PRAMEF9, NT5C1B, RP11-366M4.8, RFPL2, TRIM64FP, TRIM49C, PRAMEF26, PRAMEF36P, TRIM43, TPRX1, NT5C1B-RDH14, TRIM64, CCNA1, SLC34A2, PRAMEF13,
CTB-25J19.1, TPRX2, CTC-360J11.5, PRAMEF33, ZNF217, FAM90A27P, TRIM43B, TRIM43CP, RP11-554D14.4, KHDC1P1, CTD-2132H18.5, TRIM51BP, RP11-432M8.2, RP11-366M4.14, PRAMEF25, RP11-60C6.8, ODC1, TRIM51CP, PRAMEF8, RP11-257K9.8, PRAMEF15, RP11-321E2.13, FAM90A25P, FAM90A28P, FRG2B,
RP11-432M8.17, RFPL3S, KLF18, TRIM51, TRIM53CP, STARP1, AC073135.2, RP11-123G9.1, PRR23D2, NLRP4, RFPL4B, HNRNPCL2, C1DP2, AC073135.3, ZSCAN4, RP11-60C6.5, ZSCAN5C, TRIM48, PRR23D1, RBMXP4, RBBP6, RPL7P35, TRIM51EP, RP11-56P9.4, NFYA,
CTR9, MBD3L5, ZNF280A, ZNF705EP, ZSCAN5DP, DNTT, PRAMEF28P, FOXR1, PRAMEF20, RP11-265D19.6, TRIM51DP, RP11-440D17.5, RP11-432M8.11, TRIM49B, CTC-360J11.6, SPTY2D1, PRAMEF6, PRAMEF14, PRSS58, CTC-512J14.5, RP11-432M8.13, RP11-506B6.7, RP11-432M8.8, ZNF705A, CTD-2325A15.3,
FRG2, RP11-60C6.6, ZNF214, RP11-313I2.10, RP11-360K13.2, PRAMEF12, PRAMEF5, KDM4E, RP11-56P9.11, TRIM51HP, DUXA, FAM90A2P, PRAMEF1, DEFB119, INSM1, SRSF8, SSU72L5, WDR45B, FRG2EP, LEUTX, ALPG, MBD3L2, ZNHIT6, TRIM51G, ZNF705D,
AL008723.1, SSU72L4, RP11-735A19.2, ATP5PBP3, RP11-321E2.6, AC004870.5, HNRNPCL1, RP11-432M8.9, FAM90A17, PRAMEF11, AVPI1, TRIM64EP, TRIM51FP, MBD3L3, TRIM53BP, FAHD2P1, RP11-321E2.5, ZSCAN5B, SIAH1, BRD2, RFPL3, DPPA3, KLF17, RP11-707M1.9, TRIM36,
PRAMEF18, TRIM53AP, PRAMEF10, PRAMEF17, FBXO33, C1DP3, SPANXN3, EOMES, CDKN2AIP, RP11-107P7.1, RP11-72M10.5, PRELID3BP4, FAM90A10, OR2B6, NUDT11, PRAMEF22, EIF4A3, AL031601.4, B3GALNT2P1, SSU72L2, RP11-366M4.19, SNAI1P1, RP11-435F17.3, RP11-357K9.2, RP11-440D17.1,
FRG2C, DBR1, TRIM64B, PRAMEF34P, ZNF705G, ALG1L9P, SRRT, RP11-72M10.8, PRAMEF7, PRAMEF30P, DUSP21, C1DP4, PRELID3BP6, RP11-738O11.9, CKBP1, RP11-313I2.7, ZNF679, TAF4B, USP17L8, TRIM49D1, RP11-351I21.7, RYBP, PHB1P11, RP11-63E5.1, HOXB6,
RP11-321E2.11, RP11-432M8.3, CTB-14A14.2, MEX3C, ATP5PBP7, RP11-88I21.1, BECN2, EEF1A1P36, PRAMEF2, RP11-10F11.3, TRIM49D2, BRDTP1, C8orf33, PRAMEF27, ZNF878, KPNA2, RP11-1217F2.22, CLEC17A, AC018892.8, TAS2R2, KRT8P50, RP11-321E2.10, BHLHE22, CTC-287O8.1, RP11-432M8.19,
FBXL12, ELOVL4, OR2W6P, HNRNPF, ARC, RP11-292I17.1, RP11-1236K1.8, FOXO3B, PRAMEF4, CCNP, RP11-219H23.2, AC009237.4, ADPGK, FAM90A23, RP11-1195F20.7, PABPN1, DDIAS, HMGB3P23, FAM90A13, MED26, IP6K2, ZNF551, SLC10A4, RNF4, ZNF735,
DNAJA1, AC084121.17, FAM90A9, ZNF263, PRAMEF32P, KLHL15, CTC-455F18.3, PANX2, MARCHF5, ZIM3, CFAP20, AKAP17A, RP11-471N19.1, FAM218A, MAP2K4P1, RP11-365H23.1, SNAI1, RP1-131F15.2, UBE2FP1, TFIP11, PRAMEF35P, RP11-456P18.2, PIGHP1, RP11-163O19.16, DUSP12,
SIRT1, USP29, CT476828.11, CT476828.22, H1-6, RP1-102E24.6, TOP1, RAET1K, SETP21, PRR20A, PRR20B, PRR20D, PRR20E, TRIM49, CRY1, FRG2FP, CBX4, FOXO1B, GBX2, PSPN, GNRH1, CCNE1, TRPC5OS, ZIK1, TERF2IP
